# TRIM8

Organism: Homo sapiens
Source: miEAA, NPInter mature

microRNAs (23):
hsa-miR-3154, hsa-miR-631, hsa-miR-612, hsa-miR-665, hsa-miR-548x-3p, hsa-miR-1323, hsa-miR-593-3p, hsa-miR-616-3p, hsa-miR-548c-3p, hsa-miR-1253, hsa-miR-93-3p, hsa-miR-330-3p, hsa-miR-3148, hsa-miR-642a-5p, hsa-miR-548o-3p, hsa-miR-877-3p, hsa-miR-548d-3p, hsa-miR-1285-3p, hsa-miR-3125, hsa-miR-373-3p, hsa-miR-518c-3p, hsa-miR-2355-5p, hsa-miR-551b-3p
